Organism: Rattus norvegicus
Source: Rat Genome Database disease ontology annotations
Evidence codes: IMP mutant phenotype; ISO sequence orthology

Genes annotated directly (6):
- Hsd17b4 (hydroxysteroid (17-beta) dehydrogenase 4): ISO from CTD PMID:16385454
- Pex10: ISO PMID:25176044
- Pex5: ISO PMID:15732085
- Pex6: IMP PMID:7493019
- Phyh (phytanoyl-CoA 2-hydroxylase): ISO PMID:9266377
- Pipox (pipecolic acid and sarcosine oxidase): ISO from CTD PMID:10642506

Further genes annotated to more specific terms (54):
- Abcd3 (ATP binding cassette subfamily D member 3)
- Ifng (interferon gamma)
- Pex19
- Mmp10 (matrix metallopeptidase 10)
- Mmab (metabolism of cobalamin associated B)
- Mrps10 (mitochondrial ribosomal protein S10)
- Gatad1 (GATA zinc finger domain containing 1)
- Brat1 (BRCA1-associated ATM activator 1)
- Cat (catalase)
- Pex13
- Scp2 (sterol carrier protein 2)
- Frs3 (fibroblast growth factor receptor substrate 3)
- Pex11b
- Polh (DNA polymerase eta)
- Pex1
- Tnf (tumor necrosis factor)
- Ppp2r5d (protein phosphatase 2, regulatory subunit B', delta)
- Pex12
- Acbd5 (acyl-CoA binding domain containing 5)
- Hmgcr (3-hydroxy-3-methylglutaryl-CoA reductase)
- Timp1 (TIMP metallopeptidase inhibitor 1)
- Crp (C-reactive protein)
- Pex26
- Sugct (succinylCoA:glutarate-CoA transferase)
- Hmox1 (heme oxygenase 1)
- Cfi (complement factor I)
- Il2 (interleukin 2)
- Mmp2 (matrix metallopeptidase 2)
- Ndrg1 (N-myc downstream regulated 1)
- Agps (alkylglycerone phosphate synthase)
- Pex16
- Pex3
- Far1 (fatty acyl CoA reductase 1)
- Mad2l1bp (MAD2L1 binding protein)
- Abcc10 (ATP binding cassette subfamily C member 10)
- Pex14
- Mvk (mevalonate kinase)
- Mmut (methylmalonyl-CoA mutase)
- Gnpat (glyceronephosphate O-acyltransferase)
- Sod2 (superoxide dismutase 2)
- Acox1 (acyl-CoA oxidase 1)
- Amacr (alpha-methylacyl-CoA racemase)
- Cyp27a1 (cytochrome P450, family 27, subfamily a, polypeptide 1)
- Glb1 (galactosidase, beta 1)
- Trem2 (triggering receptor expressed on myeloid cells 2)
- Acsbg1 (acyl-CoA synthetase bubblegum family member 1)
- Ptcra (pre T-cell antigen receptor alpha)
- Pex2
- Abcd1 (ATP binding cassette subfamily D member 1)
- Pfkm (phosphofructokinase, muscle)
- Nr5a1 (nuclear receptor subfamily 5, group A, member 1)
- Mmp9 (matrix metallopeptidase 9)
- Etfa (electron transfer flavoprotein subunit alpha)
- Pex7

Disease: peroxisomal disease
An inherited metabolic disorder that involves peroxisome malfunction.
Identifier: DOID:906
Synonyms: General Peroxisomal Dysfunction; general peroxisomal dysfunctions; Multiple Peroxisomal Dysfunction; Multiple Peroxisomal Dysfunctions; Peroxisomal Disorder; Peroxisomal Disorders
Parent terms: is a inherited metabolic disorder
Child terms with annotated genes: infantile Refsum disease (10); mevalonic aciduria (5); peroxisomal acyl-CoA oxidase deficiency (1); alpha-methylacyl-CoA racemase deficiency (1); Mitchell syndrome (1); peroxisomal biogenesis disorder (33); retinal dystrophy with leukodystrophy (1); D-bifunctional protein deficiency (3); congenital bile acid synthesis defect 4 (1); glutaric acidemia type 3 (2); Refsum disease (12); adrenoleukodystrophy (13); rhizomelic chondrodysplasia punctata (5); acatalasia (1)
